Organism: Homo sapiens
Source: DisGeNET, all sources
Class: Disease or Syndrome

Score 0.1 to 0.3 (20):
ACVRL1, ATM, DDB2, ENG, ERCC2, ERCC3, ERCC4, ERCC5, GDF2, GLA, GNAQ, SMAD4, PCNA, PEX6, CTSA, MASP1, XPA, XPC, SLC52A2, RNF168

Disease: Conjunctival telangiectasis
UMLS: C0239105
